Exophthalmos
Homo sapiens, Harmonizome dataset DisGeNET Gene-Disease Associations

An eye disease that is characterized by a bulging of the eye anteriorly out of the orbit. (Human Disease Ontology, DOID_9370)

Link: https://www.disgenet.org/browser/0/1/0/C0015300
Set type: disease
Association: gene-disease associations curated from genetic association studies
Measurement: genetic association by data aggregation from genome-wide association and other genetic association studies

Genes (218):
STAG2 SLC16A2 PTH1R BCAR1 ROR2 CTNND1 RECQL4 CREBBP SH3BP2 NFIX HLA-DPA1 FANCL FANCI BPNT2 SLC29A3 TGFB3 IL6R DDR2 SLX4 ABCA5 RRAS COL18A1 ASXL2 DVL3 NXN
AFF4 PCLO PPP2CA GPHB5 RAD51C NT5C3A TBX1 PPARG RAF1 P4HB MUSK FANCF ASXL1 SOS2 MAFB KCNJ6 UBE2T DYNC1I2 COL11A1 FLI1 FGFR2 IGF1 BANF1 MAD2L2 MBD5
CDKN1C KAT6B CANT1 AKT1 RAD51 RBM19 PDGFB FLNB KRAS CCN2 PRTN3 COL2A1 TWIST1 FANCG ZFPM2 DVL1 LZTR1 LRP4 ERCC4 NBAS SPECC1L IFT81 PARS2 CITED2 IL2
SHH ERF B4GALT7 ABCA12 A2ML1 SST CRIPT FANCD2 CTSK NAA10 COL11A2 IFNA2 TGFBR1 WDR4 FIG4 HUWE1 KCNQ1 NKX2-5 SLC39A13 SMARCB1 TSHR SKIC3 FOXC1 COG4 NKX2-6
SMS COL1A1 SOS1 PHGDH GZF1 CDH11 PTEN PALB2 ESCO2 CKAP2L IGF1R ALG1 HLA-DPB1 FGFRL1 NOTCH3 BRCA2 P3H1 GDF1 FAM20C BRIP1 TAF1 FGFR1 IL6 SKI ELMO2
XRCC2 BRAF CPLX1 IGF2 JAG1 LMNA MS4A1 TCF12 RTTN MATN4 SUFU FZD2 SEC24D EP300 TCTN3 FANCA PRUNE1 SOST TGFBR2 RUNX1T1 GATA5 ALPL NSD2 PEPD SLC25A24
THRB MRAS DHCR7 HERC1 FLNA SOX9 FANCB BGN RIT1 NELFA POR TNFRSF11A ALG9 POLD1 COL3A1 CDON WNT5A NLRC4 ASPM KRT20 NF2 NRAS GATA4 LETM1 RFWD3
NDE1 ATXN3 MYD88 FBN1 DMD TGFB1 PDGFRB ITCH APC CTBP1 CDC45 PSAT1 FANCE NIPBL MMP2 BRCA1 CRTAP FANCM FGFR3 GATA6 IL13 NLRP3 LRP2 GJA5 PTPN22
INSR EFEMP2 ICAM1 VAC14 AUTS2 CLP1 KLHL7 CSE1L FANCC B3GALT6 EXOC6B RASA2 SH3PXD2B PTPN11 ZIC1 CTLA4 ZMPSTE24 XYLT1
